# Hypertrophic cardiomyopathy

Organism: Homo sapiens
Source: Human Phenotype Ontology gene annotations

Hypertrophic cardiomyopathy (HCM) is defined by the presence of increased ventricular wall thickness or mass in the absence of loading conditions (hypertension, valve disease) sufficient to cause the observed abnormality.

Genes with this phenotype in their diseases (292):
- AARS2: combined oxidative phosphorylation defect type 8 (OMIM:614096, 2/2)
- ABCC8: Autosomal dominant hyperinsulinism due to SUR1 deficiency (ORPHA:276575, occasional)
- ABCC9: Cantú syndrome (ORPHA:1517, occasional)
- ACAD9: Acyl-CoA dehydrogenase 9 deficiency (ORPHA:99901, frequent); acyl-CoA dehydrogenase 9 deficiency (OMIM:611126, 4/4)
- ACADVL: very long chain acyl-CoA dehydrogenase deficiency (OMIM:201475, 3/3)
- ACTC1: hypertrophic cardiomyopathy 11 (OMIM:612098, 11/23)
- ACTN2: dilated cardiomyopathy 1AA (OMIM:612158, 3/3)
- ADAR: Aicardi-Goutières syndrome (ORPHA:51, very rare)
- ADSS1: Adenylosuccinate synthetase-like 1-related distal myopathy (ORPHA:482601, occasional)
- AGK: Congenital cataract-hypertrophic cardiomyopathy-mitochondrial myopathy syndrome (ORPHA:1369, very frequent); Sengers syndrome (OMIM:212350)
- AIP: Acromegaly (ORPHA:963, occasional); Pituitary gigantism (ORPHA:99725, very frequent)
- ALPK3: cardiomyopathy, familial hypertrophic 27 (OMIM:618052, 5/5)
- ANKS6: nephronophthisis 16 (OMIM:615382, 1/7)
- APTX (aprataxin): coenzyme Q10 deficiency, primary, 1 (OMIM:607426)
- ATAD3A: Ocular anomalies-axonal neuropathy-developmental delay syndrome (ORPHA:496790, occasional); pontocerebellar hypoplasia, hypotonia, and respiratory insufficiency syndrome, neonatal lethal (OMIM:618810, 8/15); Harel-Yoon syndrome (OMIM:617183, 3/8)
- ATP5F1A: Isolated ATP synthase deficiency (ORPHA:254913, frequent)
- ATP5F1D: Isolated ATP synthase deficiency (ORPHA:254913, frequent)
- ATP5F1E: Isolated ATP synthase deficiency (ORPHA:254913, frequent); mitochondrial complex V (ATP synthase) deficiency, nuclear type 3 (OMIM:614053)
- ATP5MK: Isolated ATP synthase deficiency (ORPHA:254913, frequent); mitochondrial complex 5 (ATP synthase) deficiency, nuclear type 6 (OMIM:618683, 1/4)
- ATP5PO: Isolated ATP synthase deficiency (ORPHA:254913, frequent)
- ATP6V1A: autosomal recessive cutis laxa type 2D (OMIM:617403, 1/3)
- ATPAF2: Isolated ATP synthase deficiency (ORPHA:254913, frequent)
- BAG3: myofibrillar myopathy 6 (OMIM:612954, 1/3)
- BAZ1B: Williams syndrome (ORPHA:904, occasional)
- BCS1L (BCS1 ubiquinol-cytochrome c reductase complex chaperone): mitochondrial complex III deficiency nuclear type 1 (OMIM:124000)
- BOLA3: Multiple mitochondrial dysfunctions syndrome type 2 (ORPHA:401874, frequent); multiple mitochondrial dysfunctions syndrome 2 (OMIM:614299)
- BRAF: cardiofaciocutaneous syndrome 1 (OMIM:115150, 10/18); Cardiofaciocutaneous syndrome (ORPHA:1340, occasional); Noonan syndrome with multiple lentigines (ORPHA:500, very frequent); 2 more
- BRCA1: Fanconi anemia (ORPHA:84, occasional)
- BRCA2: Fanconi anemia (ORPHA:84, occasional)
- BRIP1: Fanconi anemia (ORPHA:84, occasional)
- BSCL2: congenital generalized lipodystrophy type 2 (OMIM:269700)
- BUD23: Williams syndrome (ORPHA:904, occasional)
- CAPNS1: primary pulmonary hypertension 6 (OMIM:620777, 1/4)
- CBL: Noonan syndrome (ORPHA:648, occasional)
- CLIP2: Williams syndrome (ORPHA:904, occasional)
- COA5: cardioencephalomyopathy, fatal infantile, due to cytochrome c oxidase deficiency 3 (OMIM:616500, 2/2)
- COA6: cardioencephalomyopathy, fatal infantile, due to cytochrome c oxidase deficiency 4 (OMIM:616501, 1/1)
- COA8: Non-progressive predominantly posterior cavitating leukoencephalopathy with peripheral neuropathy (ORPHA:436271, frequent)
- COQ2 (coenzyme Q2, polyprenyltransferase): coenzyme Q10 deficiency, primary, 1 (OMIM:607426)
- COQ4: neonatal encephalomyopathy-cardiomyopathy-respiratory distress syndrome (OMIM:616276, 4/12)
- COX10 (cytochrome c oxidase assembly factor heme A:farnesyltransferase COX10): mitochondrial complex IV deficiency, nuclear type 1 (OMIM:220110)
- COX14: mitochondrial complex IV deficiency, nuclear type 10 (OMIM:619053, 1/1)
- COX15: mitochondrial complex IV deficiency, nuclear type 1 (OMIM:220110); cardioencephalomyopathy, fatal infantile, due to cytochrome c oxidase deficiency 2 (OMIM:615119, 1/1)
- COX18: mitochondrial complex IV deficiency nuclear type 25 (OMIM:621487, 1/1)
- COX6B1 (cytochrome c oxidase subunit 6B1): mitochondrial complex IV deficiency, nuclear type 1 (OMIM:220110); mitochondrial complex IV deficiency, nuclear type 7 (OMIM:619051, 1/1)
- COX7B: Microphthalmia with linear skin defects syndrome (ORPHA:2556, frequent)
- CPT1A: Carnitine palmitoyl transferase 1A deficiency (ORPHA:156, occasional)
- CRLS1: combined oxidative phosphorylation deficiency 57 (OMIM:620167, 1/4)
- CSRP3: hypertrophic cardiomyopathy 12 (OMIM:612124, 8/8)
- DES: myofibrillar myopathy 1 (OMIM:601419, 2/7)
- DHCR7: Smith-Lemli-Opitz syndrome (OMIM:270400, 1/1)
- DLD: pyruvate dehydrogenase E3 deficiency (OMIM:246900)
- DLK1: Kagami-Ogata syndrome due to paternal uniparental disomy of chromosome 14 (ORPHA:96334, occasional)
- DNAJB4: congenital myopathy 21 with early respiratory failure (OMIM:620326, 1/4)
- DNAJC30: Williams syndrome (ORPHA:904, occasional)
- DNM1L: encephalopathy, lethal, due to defective mitochondrial peroxisomal fission 1 (OMIM:614388, 1/1)
- ECHS1: mitochondrial short-chain Enoyl-Coa hydratase 1 deficiency (OMIM:616277, 1/2)
- EIF4H: Williams syndrome (ORPHA:904, occasional)
- ELAC2: combined oxidative phosphorylation defect type 17 (OMIM:615440, 5/5)
- ELN: Williams syndrome (ORPHA:904, occasional)
- EMD: X-linked Emery-Dreifuss muscular dystrophy (ORPHA:98863, frequent)
- ERCC4: Fanconi anemia (ORPHA:84, occasional)
- ETFA: multiple acyl-CoA dehydrogenase deficiency (OMIM:231680)
- ETFB: multiple acyl-CoA dehydrogenase deficiency (OMIM:231680)
- ETFDH: multiple acyl-CoA dehydrogenase deficiency (OMIM:231680)
- FAAP100: Fanconi anemia (ORPHA:84, occasional)
- FAH: tyrosinemia type I (OMIM:276700)
- FANCA: Fanconi anemia (ORPHA:84, occasional)
- FANCB: Fanconi anemia (ORPHA:84, occasional)
- FANCC: Fanconi anemia (ORPHA:84, occasional)
- FANCD2: Fanconi anemia (ORPHA:84, occasional)
- FANCE: Fanconi anemia (ORPHA:84, occasional)
- FANCF: Fanconi anemia (ORPHA:84, occasional)
- FANCG: Fanconi anemia (ORPHA:84, occasional)
- FANCI: Fanconi anemia (ORPHA:84, occasional)
- FANCL: Fanconi anemia (ORPHA:84, occasional)
- FANCM: Fanconi anemia (ORPHA:84, occasional)
- FASTKD2: mitochondrial complex IV deficiency, nuclear type 1 (OMIM:220110); combined oxidative phosphorylation deficiency 44 (OMIM:618855, 1/3)
- FBXL4: mitochondrial DNA depletion syndrome 13 (OMIM:615471, 15/56)
- FHL1: X-linked myopathy with postural muscle atrophy (OMIM:300696, 4/7); X-linked Emery-Dreifuss muscular dystrophy (ORPHA:98863, frequent); Uruguay faciocardiomusculoskeletal syndrome (OMIM:300280)
- FKBP6: Williams syndrome (ORPHA:904, occasional)
- FLNC: hypertrophic cardiomyopathy 26 (OMIM:617047); Familial isolated restrictive cardiomyopathy (ORPHA:75249, occasional)
- FNIP1: immunodeficiency 93 and hypertrophic cardiomyopathy (OMIM:619705, 6/6)
- FOXRED1: Isolated complex I deficiency (ORPHA:2609, very frequent); mitochondrial complex I deficiency, nuclear type 19 (OMIM:618241, 1/1)
- FTO: lethal polymalformative syndrome, Boissel type (OMIM:612938, 4/8)
- FXN: Friedreich ataxia 1 (OMIM:229300)
- GAA: Glycogen storage disease due to acid maltase deficiency, infantile onset (ORPHA:308552, very frequent)
- GATA4 (GATA binding protein 4): 8p23.1 microdeletion syndrome (ORPHA:251071, occasional)
- GLA: Fabry disease (ORPHA:324, occasional)
- GLB1: GM1 gangliosidosis type 1 (OMIM:230500)
- GNPTAB: mucolipidosis type II (OMIM:252500)
- GPR101: Acromegaly (ORPHA:963, occasional)
- GTF2I (general transcription factor IIi): Williams syndrome (ORPHA:904, occasional)
- GTF2IRD1: Williams syndrome (ORPHA:904, occasional)
- GTF2IRD2: Williams syndrome (ORPHA:904, occasional)
- GTPBP3: Combined oxidative phosphorylation defect type 23 (ORPHA:444013, very frequent); combined oxidative phosphorylation defect type 23 (OMIM:616198, 7/11)
- HADH: 3-hydroxyacyl-CoA dehydrogenase deficiency (OMIM:231530); Hyperinsulinism due to short chain 3-hydroxylacyl-CoA dehydrogenase deficiency (ORPHA:71212, very rare)
- HADHA: Long chain 3-hydroxyacyl-CoA dehydrogenase deficiency (ORPHA:5, frequent)
- HCCS: Microphthalmia with linear skin defects syndrome (ORPHA:2556, frequent)
- HRAS: Costello syndrome (OMIM:218040); Costello syndrome (ORPHA:3071, frequent)
- HSD17B10 (hydroxysteroid 17-beta dehydrogenase 10): HSD10 mitochondrial disease (OMIM:300438); HSD10 disease, neonatal type (ORPHA:391457, very frequent); HSD10 disease, infantile type (ORPHA:391428, occasional)
- IARS2 (isoleucyl-tRNA synthetase 2, mitochondrial): Leigh syndrome (ORPHA:506, frequent)
- IFIH1: Aicardi-Goutieres syndrome 7 (OMIM:615846, 1/5); Aicardi-Goutières syndrome (ORPHA:51, very rare)
- IL27RA: Immunodeficiency 134 (Epstein-Barr virus-specific) (OMIM:621405, 1/1)
- INSR: Donohue syndrome (OMIM:246200, 3/3); Donohue syndrome (ORPHA:508, frequent)
- JPH2: hypertrophic cardiomyopathy 17 (OMIM:613873, 3/3)
- KCNJ11: Autosomal dominant hyperinsulinism due to Kir6.2 deficiency (ORPHA:276580, occasional)
- KCNJ8: Cantú syndrome (ORPHA:1517, occasional)
- KIF20A: Familial isolated restrictive cardiomyopathy (ORPHA:75249, occasional)
- KLF1: anemia, congenital dyserythropoietic, type IVa (OMIM:613673, 1/2)
- KRAS: cardiofaciocutaneous syndrome 1 (OMIM:115150, 10/18); oculoectodermal syndrome (OMIM:600268); Cardiofaciocutaneous syndrome (ORPHA:1340, occasional); 2 more
- LAMP2: Danon disease (ORPHA:34587, very frequent); Danon disease (OMIM:300257, 2/2)
- LIAS: lipoic acid synthetase deficiency (OMIM:614462, 1/1)
- LIMK1: Williams syndrome (ORPHA:904, occasional)
- LMNA: Autosomal semi-dominant severe lipodystrophic laminopathy (ORPHA:280365, occasional); Autosomal dominant Emery-Dreifuss muscular dystrophy (ORPHA:98853, very rare); Familial partial lipodystrophy, Dunnigan type (ORPHA:2348, occasional)
- LRP12: oculopharyngodistal myopathy 1 (OMIM:164310, 1/1)
- LRPPRC: congenital lactic acidosis, Saguenay-Lac-Saint-Jean type (OMIM:220111, 1/10); Congenital lactic acidosis, Saguenay-Lac-Saint-Jean type (ORPHA:70472, frequent)
- LSM11: Aicardi-Goutières syndrome (ORPHA:51, very rare)
- LZTR1: Noonan syndrome 10 (OMIM:616564, 5/7); Noonan syndrome 2 (OMIM:605275, 19/25); Noonan syndrome (ORPHA:648, occasional)
- MAD2L2: Fanconi anemia (ORPHA:84, occasional)
- MAP2K1: cardiofaciocutaneous syndrome 1 (OMIM:115150, 10/18); cardiofaciocutaneous syndrome 3 (OMIM:615279); Cardiofaciocutaneous syndrome (ORPHA:1340, occasional); 1 more
- MAP2K2: cardiofaciocutaneous syndrome 1 (OMIM:115150, 10/18); Cardiofaciocutaneous syndrome (ORPHA:1340, occasional); Neurofibromatosis-Noonan syndrome (ORPHA:638, very frequent)
- MC2R (melanocortin 2 receptor): Familial glucocorticoid deficiency (ORPHA:361, very rare)
- MEG3: Kagami-Ogata syndrome due to paternal uniparental disomy of chromosome 14 (ORPHA:96334, occasional)
- MEN1: Pituitary gigantism (ORPHA:99725, very frequent)
- METTL27: Williams syndrome (ORPHA:904, occasional)
- MICOS13: combined oxidative phosphorylation deficiency 37 (OMIM:618329, 1/2)
- MIPEP: lethal left ventricular non-compaction-seizures-hypotonia-cataract-developmental delay syndrome (OMIM:617228, 4/4)
- MRAP (melanocortin 2 receptor accessory protein): Familial glucocorticoid deficiency (ORPHA:361, very rare)
- MRAS: Noonan syndrome 11 (OMIM:618499, 2/3); Noonan syndrome (ORPHA:648, occasional)
- MRPL3: combined oxidative phosphorylation defect type 9 (OMIM:614582, 1/1)
- MRPL39: combined oxidative phosphorylation deficiency 59 (OMIM:620646, 1/3)
- MRPL44: infantile hypertrophic cardiomyopathy due to MRPL44 deficiency (OMIM:615395, 2/2)
- MRPS14 (mitochondrial ribosomal protein S14): combined oxidative phosphorylation deficiency 38 (OMIM:618378, 1/1)
- MRPS22: hypotonia with lactic acidemia and hyperammonemia (OMIM:611719, 3/3)
- MT-ATP6 (mitochondrially encoded ATP synthase 6): Mitochondrial DNA-associated Leigh syndrome (ORPHA:255210, occasional); Isolated ATP synthase deficiency (ORPHA:254913, frequent)
- MT-ATP8: Isolated ATP synthase deficiency (ORPHA:254913, frequent)
- MT-CO1: MELAS (ORPHA:550, occasional)
- MT-CO2: MELAS (ORPHA:550, occasional)
- MT-CO3 (mitochondrially encoded cytochrome c oxidase III): MELAS (ORPHA:550, occasional)
- MT-ND1: Isolated complex I deficiency (ORPHA:2609, very frequent); Mitochondrial DNA-associated Leigh syndrome (ORPHA:255210, occasional); MELAS (ORPHA:550, occasional)
- MT-ND2: Isolated complex I deficiency (ORPHA:2609, very frequent); Mitochondrial DNA-associated Leigh syndrome (ORPHA:255210, occasional)
- MT-ND3: Isolated complex I deficiency (ORPHA:2609, very frequent); Mitochondrial DNA-associated Leigh syndrome (ORPHA:255210, occasional)
- MT-ND4: Mitochondrial DNA-associated Leigh syndrome (ORPHA:255210, occasional); MELAS (ORPHA:550, occasional)
- MT-ND5: Mitochondrial DNA-associated Leigh syndrome (ORPHA:255210, occasional); MELAS (ORPHA:550, occasional)
- MT-ND6: Mitochondrial DNA-associated Leigh syndrome (ORPHA:255210, occasional); MELAS (ORPHA:550, occasional)
- MT-TF: MELAS (ORPHA:550, occasional)
- MT-TH: MELAS (ORPHA:550, occasional)
- MT-TK: Mitochondrial DNA-associated Leigh syndrome (ORPHA:255210, occasional); Mitochondrial DNA-related cardiomyopathy and hearing loss (ORPHA:1349, very frequent)
- MT-TL1: Mitochondrial DNA-associated Leigh syndrome (ORPHA:255210, occasional); MELAS (ORPHA:550, occasional)
- MT-TN: mitochondrial complex IV deficiency, nuclear type 1 (OMIM:220110)
- MT-TQ (mitochondrially encoded tRNA glutamine): MELAS (ORPHA:550, occasional)
- MT-TS1: mitochondrial complex IV deficiency, nuclear type 1 (OMIM:220110); MELAS (ORPHA:550, occasional)
- MT-TS2: MELAS (ORPHA:550, occasional)
- MT-TV (mitochondrially encoded tRNA valine): Mitochondrial DNA-associated Leigh syndrome (ORPHA:255210, occasional)
- MT-TW: Mitochondrial DNA-associated Leigh syndrome (ORPHA:255210, occasional); MELAS (ORPHA:550, occasional)
- MTO1: mitochondrial hypertrophic cardiomyopathy with lactic acidosis due to MTO1 deficiency (OMIM:614702, 2/3); Mitochondrial hypertrophic cardiomyopathy with lactic acidosis due to MTO1 deficiency (ORPHA:314637, very frequent)
- MYBPC3: hypertrophic cardiomyopathy 4 (OMIM:115197, 2/2)
- MYH6: hypertrophic cardiomyopathy 14 (OMIM:613251, 2/2)
- MYH7: myopathy, myosin storage, autosomal recessive (OMIM:255160, 3/3)
- MYL2: myopathy, myofibrillar, 12, infantile-onset, with cardiomyopathy (OMIM:619424, 6/13); hypertrophic cardiomyopathy 10 (OMIM:608758, 4/4)
- MYL3: hypertrophic cardiomyopathy 8 (OMIM:608751, 13/13)
- MYOZ2: hypertrophic cardiomyopathy 16 (OMIM:613838, 8/8)
- MYPN: dilated cardiomyopathy 1KK (OMIM:615248); Familial isolated restrictive cardiomyopathy (ORPHA:75249, occasional)
- NAGA: Alpha-N-acetylgalactosaminidase deficiency type 3 (ORPHA:79281, frequent); Alpha-N-acetylgalactosaminidase deficiency type 1 (ORPHA:79279, occasional)
- NCF1: Williams syndrome (ORPHA:904, occasional)
- NDUFA1: Isolated complex I deficiency (ORPHA:2609, very frequent)
- NDUFA10: mitochondrial complex I deficiency, nuclear type 22 (OMIM:618243, 1/1)
- NDUFA11: Isolated complex I deficiency (ORPHA:2609, very frequent); mitochondrial complex I deficiency, nuclear type 14 (OMIM:618236, 7/7)
- NDUFA2: mitochondrial complex I deficiency, nuclear type 13 (OMIM:618235, 1/1)
- NDUFA6: Isolated complex I deficiency (ORPHA:2609, very frequent)
- NDUFA9: Isolated complex I deficiency (ORPHA:2609, very frequent)
- NDUFAF1: Isolated complex I deficiency (ORPHA:2609, very frequent); mitochondrial complex I deficiency, nuclear type 11 (OMIM:618234, 1/1)
- NDUFAF2: Isolated complex I deficiency (ORPHA:2609, very frequent)
- NDUFAF3: Isolated complex I deficiency (ORPHA:2609, very frequent)
- NDUFAF4: Isolated complex I deficiency (ORPHA:2609, very frequent); mitochondrial complex I deficiency, nuclear type 15 (OMIM:618237, 1/6)
- NDUFAF5: Isolated complex I deficiency (ORPHA:2609, very frequent)
- NDUFAF8 (NADH:ubiquinone oxidoreductase complex assembly factor 8): Isolated complex I deficiency (ORPHA:2609, very frequent)
- NDUFB10: Isolated complex I deficiency (ORPHA:2609, very frequent)
- NDUFB11: Isolated complex I deficiency (ORPHA:2609, very frequent); Microphthalmia with linear skin defects syndrome (ORPHA:2556, frequent)
- NDUFB3: Isolated complex I deficiency (ORPHA:2609, very frequent)
- NDUFB7: mitochondrial complex I deficiency, nuclear type 39 (OMIM:620135, 1/1)
- NDUFB9: Isolated complex I deficiency (ORPHA:2609, very frequent)
- NDUFS1: Isolated complex I deficiency (ORPHA:2609, very frequent)
- NDUFS2: Isolated complex I deficiency (ORPHA:2609, very frequent); mitochondrial complex I deficiency, nuclear type 6 (OMIM:618228, 2/6)
- NDUFS3: Isolated complex I deficiency (ORPHA:2609, very frequent)
- NDUFS4 (NADH:ubiquinone oxidoreductase subunit S4): Isolated complex I deficiency (ORPHA:2609, very frequent); mitochondrial complex I deficiency, nuclear type 1 (OMIM:252010, 1/1)
- NDUFS6: Isolated complex I deficiency (ORPHA:2609, very frequent)
- NDUFS7: Isolated complex I deficiency (ORPHA:2609, very frequent)
- NDUFS8: Isolated complex I deficiency (ORPHA:2609, very frequent); mitochondrial complex I deficiency, nuclear type 2 (OMIM:618222)
- NDUFV1: Isolated complex I deficiency (ORPHA:2609, very frequent)
- NDUFV2: Isolated complex I deficiency (ORPHA:2609, very frequent); mitochondrial complex I deficiency, nuclear type 7 (OMIM:618229, 2/2)
- NEK8: renal-hepatic-pancreatic dysplasia 2 (OMIM:615415)
- NEXN: hypertrophic cardiomyopathy 20 (OMIM:613876, 6/6)
- NF1: Neurofibromatosis type 1 due to NF1 mutation or intragenic deletion (ORPHA:363700, very rare); neurofibromatosis type 1 (OMIM:162200, 1/118); 17q11 microdeletion syndrome (ORPHA:97685, occasional); 1 more
- NFS1: combined oxidative phosphorylation deficiency 52 (OMIM:619386, 1/3)
- NNT: Familial glucocorticoid deficiency (ORPHA:361, very rare)
- NRAS: Noonan syndrome 6 (OMIM:613224, 3/3); Noonan syndrome (ORPHA:648, occasional)
- NUBPL (NUBP iron-sulfur cluster assembly factor, mitochondrial): Isolated complex I deficiency (ORPHA:2609, very frequent)
- OPA1: mitochondrial DNA depletion syndrome 14B (cardioencephalomyopathic type) (OMIM:616896, 2/2)
- PALB2: Fanconi anemia (ORPHA:84, occasional)
- PLN: hypertrophic cardiomyopathy 18 (OMIM:613874, 1/1)
- PMM2: PMM2-CDG (ORPHA:79318, very rare)
- POPDC2: Cardiac Conduction Disease with or without Dilated Cardiomyopathy 2 (OMIM:621367, 2/6)
- PPA2: sudden cardiac failure, infantile (OMIM:617222, 1/7)
- PPARG: PPARG-related familial partial lipodystrophy (ORPHA:79083, occasional)
- PPP1CB: Noonan syndrome-like disorder with loose anagen hair (ORPHA:2701, frequent)
- PPP1R21: neurodevelopmental disorder with hypotonia, facial dysmorphism, and brain abnormalities (OMIM:619383, 1/6)
- PRKAG2 (protein kinase AMP-activated non-catalytic subunit gamma 2): hypertrophic cardiomyopathy 6 (OMIM:600858, 6/8); lethal congenital glycogen storage disease of heart (OMIM:261740, 1/5)
- PRUNE1: PRUNE1-related neurological syndrome (ORPHA:544469, occasional)
- PTPN11: LEOPARD syndrome 1 (OMIM:151100, 3/9); Noonan syndrome with multiple lentigines (ORPHA:500, very frequent); Noonan syndrome (ORPHA:648, occasional); 1 more
- PYGL: Glycogen storage disease due to liver glycogen phosphorylase deficiency (ORPHA:369, very rare)
- PYGM: Glycogen storage disease due to muscle glycogen phosphorylase deficiency (ORPHA:368, occasional)
- QRSL1: combined oxidative phosphorylation deficiency 40 (OMIM:618835, 9/9)
- RAD51: Fanconi anemia (ORPHA:84, occasional)
- RAD51C: Fanconi anemia (ORPHA:84, occasional)
- RAF1: LEOPARD syndrome 2 (OMIM:611554); Noonan syndrome 5 (OMIM:611553, 24/34); Noonan syndrome with multiple lentigines (ORPHA:500, very frequent); 1 more
- RASA2: Noonan syndrome (ORPHA:648, occasional)
- RFC2: Williams syndrome (ORPHA:904, occasional)
- RFWD3: Fanconi anemia (ORPHA:84, occasional)
- RIT1: Noonan syndrome 8 (OMIM:615355, 6/6); Noonan syndrome (ORPHA:648, occasional)
- RNASEH2A: Aicardi-Goutières syndrome (ORPHA:51, very rare)
- RNASEH2B: Aicardi-Goutières syndrome (ORPHA:51, very rare)
- RNASEH2C (ribonuclease H2 subunit C): Aicardi-Goutières syndrome (ORPHA:51, very rare)
- RNU7-1: Aicardi-Goutières syndrome (ORPHA:51, very rare)
- RRAS: Noonan syndrome (ORPHA:648, occasional)
- RRAS2 (RAS related 2): Noonan syndrome (ORPHA:648, occasional)
- RTL1: Kagami-Ogata syndrome due to paternal uniparental disomy of chromosome 14 (ORPHA:96334, occasional)
- SAMHD1: Aicardi-Goutières syndrome (ORPHA:51, very rare)
- SARDH: Sarcosinemia (ORPHA:3129, occasional)
- SCO1: mitochondrial complex IV deficiency, nuclear type 1 (OMIM:220110)
- SCO2: mitochondrial complex IV deficiency, nuclear type 1 (OMIM:220110); cardioencephalomyopathy, fatal infantile, due to cytochrome c oxidase deficiency 1 (OMIM:604377, 18/22)
- SDHA: Isolated succinate-CoQ reductase deficiency (ORPHA:3208, frequent); mitochondrial complex II deficiency, nuclear type 1 (OMIM:252011)
- SDHAF1: Isolated succinate-CoQ reductase deficiency (ORPHA:3208, frequent)
- SDHB: Isolated succinate-CoQ reductase deficiency (ORPHA:3208, frequent)
- SDHD: Isolated succinate-CoQ reductase deficiency (ORPHA:3208, frequent)
- SHMT2: neurodevelopmental disorder with cardiomyopathy, spasticity, and brain abnormalities (OMIM:619121, 4/5)
- SHOC2: Noonan syndrome-like disorder with loose anagen hair 1 (OMIM:607721, 10/37); Noonan syndrome-like disorder with loose anagen hair (ORPHA:2701, frequent)
- SLC22A5: systemic primary carnitine deficiency disease (OMIM:212140)
- SLC25A3: Cardiomyopathy-hypotonia-lactic acidosis syndrome (ORPHA:91130, very frequent); cardiomyopathy-hypotonia-lactic acidosis syndrome (OMIM:610773)
- SLC25A4: Congenital cataract-hypertrophic cardiomyopathy-mitochondrial myopathy syndrome (ORPHA:1369, very frequent); mitochondrial DNA depletion syndrome 12B (cardiomyopathic type), autosomal recessive (OMIM:615418, 2/2); mitochondrial DNA depletion syndrome 12A (cardiomyopathic type), autosomal dominant (OMIM:617184, 4/7)
- SLC2A10: Arterial tortuosity syndrome (ORPHA:3342, occasional)
- SLC30A10: Cirrhosis-dystonia-polycythemia-hypermanganesemia syndrome (ORPHA:309854, occasional)
- SLX4: Fanconi anemia (ORPHA:84, occasional)
- SMC1A: Cornelia de Lange syndrome 2 (OMIM:300590, occasional)
- SOS1: Noonan syndrome 4 (OMIM:610733, 6/54); Noonan syndrome (ORPHA:648, occasional)
- SOS2: Noonan syndrome (ORPHA:648, occasional)
- SPRED2: Noonan syndrome 14 (OMIM:619745, 3/4); Noonan syndrome (ORPHA:648, occasional)
- STAR: Familial glucocorticoid deficiency (ORPHA:361, very rare)
- STX1A: Williams syndrome (ORPHA:904, occasional)
- SUCLG1 (succinate-CoA ligase GDP/ADP-forming subunit alpha): Fatal infantile lactic acidosis with methylmalonic aciduria (ORPHA:17, occasional)
- SUFU: Joubert syndrome 32 (OMIM:617757, 1/2)
- SURF1: mitochondrial complex IV deficiency, nuclear type 1 (OMIM:220110)
- SYNE1 (spectrin repeat containing nuclear envelope protein 1): Autosomal dominant Emery-Dreifuss muscular dystrophy (ORPHA:98853, very rare)
- SYNE2 (spectrin repeat containing nuclear envelope protein 2): Autosomal dominant Emery-Dreifuss muscular dystrophy (ORPHA:98853, very rare)
- TACO1 (translational activator of cytochrome c oxidase I): mitochondrial complex IV deficiency, nuclear type 1 (OMIM:220110)
- TAFAZZIN: Barth syndrome (ORPHA:111, occasional); Barth syndrome (OMIM:302060, 1/1)
- TANGO2 (transport and golgi organization 2 homolog): recurrent metabolic encephalomyopathic crises-rhabdomyolysis-cardiac arrhythmia-intellectual disability syndrome (OMIM:616878, occasional)
- TAPT1: complex lethal osteochondrodysplasia (OMIM:616897)
- TBL2: Williams syndrome (ORPHA:904, occasional)
- TCAP: hypertrophic cardiomyopathy 25 (OMIM:607487, 2/2)
- TGFB1 (transforming growth factor beta 1): Camurati-Engelmann disease (ORPHA:1328, occasional)
- TIMMDC1: Isolated complex I deficiency (ORPHA:2609, very frequent)
- TKFC: Congenital cataract-hypertrophic cardiomyopathy-mitochondrial myopathy syndrome (ORPHA:1369, very frequent)
- TMEM126A: autosomal recessive optic atrophy, OPA7 type (OMIM:612989, occasional)
- TMEM126B: Isolated complex I deficiency (ORPHA:2609, very frequent); mitochondrial complex I deficiency, nuclear type 29 (OMIM:618250)
- TMEM270: Williams syndrome (ORPHA:904, occasional)
- TMEM43: Autosomal dominant Emery-Dreifuss muscular dystrophy (ORPHA:98853, very rare)
- TMEM70: TMEM70-related mitochondrial encephalo-cardio-myopathy (ORPHA:1194, frequent); mitochondrial complex V (ATP synthase) deficiency, nuclear type 2 (OMIM:614052, 22/25)
- TNNC1: hypertrophic cardiomyopathy 13 (OMIM:613243, 4/4)
- TNNI3 (troponin I3, cardiac type): hypertrophic cardiomyopathy 7 (OMIM:613690, 2/2); Familial isolated restrictive cardiomyopathy (ORPHA:75249, occasional)
- TNNT2: hypertrophic cardiomyopathy 2 (OMIM:115195, 4/4); Familial isolated restrictive cardiomyopathy (ORPHA:75249, occasional)
- TPI1: Triose phosphate-isomerase deficiency (ORPHA:868, occasional)
- TPM1: hypertrophic cardiomyopathy 3 (OMIM:115196)
- TREX1: Aicardi-Goutières syndrome (ORPHA:51, very rare)
- TRIM63: hypertrophic cardiomyopathy 31 (OMIM:621270, 20/21)
- TRMT5: combined oxidative phosphorylation defect type 26 (OMIM:616539, 1/2)
- TTN: hypertrophic cardiomyopathy 9 (OMIM:613765, 1/1)
- TTPA (alpha tocopherol transfer protein): Ataxia with vitamin E deficiency (ORPHA:96, occasional)
- TTR: ATTRV122I amyloidosis (ORPHA:85451, frequent)
- TULP3: hepatorenocardiac degenerative fibrosis (OMIM:619902, 3/15)
- TXNRD2: Familial glucocorticoid deficiency (ORPHA:361, very rare)
- UBE2T: Fanconi anemia (ORPHA:84, occasional)
- UBE3C: neurodevelopmental disorder with absent speech and movement and behavioral abnormalities (OMIM:620270, 1/3)
- UCP2: Hyperinsulinism due to UCP2 deficiency (ORPHA:276556, occasional)
- UQCRFS1: mitochondrial complex III deficiency, nuclear type 10 (OMIM:618775, 2/2)
- VARS2: combined oxidative phosphorylation defect type 20 (OMIM:615917, 1/1)
- VCL: hypertrophic cardiomyopathy 15 (OMIM:613255, 2/2)
- VPS33A: mucopolysaccharidosis-plus syndrome (OMIM:617303, 9/13); Mucopolysaccharidosis-like syndrome with congenital heart defects and hematopoietic disorders (ORPHA:505248, frequent)
- VPS37D: Williams syndrome (ORPHA:904, occasional)
- XRCC2: Fanconi anemia (ORPHA:84, occasional)
- YARS2 (tyrosyl-tRNA synthetase 2): myopathy, lactic acidosis, and sideroblastic anemia 2 (OMIM:613561, 1/3)

Genes in whose patients this phenotype was looked for and not seen (5):
- BRAF : Noonan syndrome 7 (OMIM:613706, 0/5)
- EPG5 (ectopic P-granules 5 autophagy tethering factor): neurodevelopmental disorder with parkinsonism or other movement abnormalities (OMIM:621506, 0/13)
- GYS1 (glycogen synthase 1): glycogen storage disease due to muscle and heart glycogen synthase deficiency (OMIM:611556, 0/1)
- MYH7 : myopathy, myosin storage, autosomal dominant (OMIM:608358, 0/4)
- PPP1CB : Noonan syndrome-like disorder with loose anagen hair 2 (OMIM:617506, 0/3)

Further genes annotated to more specific terms (9):
- CAV3 (caveolin 3)
- CLN3 (CLN3 lysosomal/endosomal transmembrane protein, battenin)
- FHOD3 (formin homology 2 domain containing 3)
- GNS (glucosamine (N-acetyl)-6-sulfatase)
- HGSNAT (heparan-alpha-glucosaminide N-acetyltransferase)
- KLHL24 (kelch like family member 24)
- NAGLU (N-acetyl-alpha-glucosaminidase)
- SGSH (N-sulfoglucosamine sulfohydrolase)
- TSFM (Ts translation elongation factor, mitochondrial)

Identifier: HP:0001639
Synonyms: Cardiomyopathy, hypertrophic; Enlarged and thickened heart muscle; HCM
Parent terms: is a Cardiomyopathy
Child terms with annotated genes: Asymmetric septal hypertrophy (13); Concentric hypertrophic cardiomyopathy (23); Apical hypertrophic cardiomyopathy (3)
